Gene list: tnfsf15
Organism: Homo sapiens
Source: Harmonizome dataset GeneRIF Biological Term Annotations
Set type: biological term
Association: gene-biological term associations from literature-supported statements describing functions of genes
Measurement: association by literature curation
tumor necrosis factor (ligand) superfamily, member 15. The protein encoded by this gene is a cytokine that belongs to the tumor necrosis factor (TNF) ligand family. This protein is abundantly expressed in endothelial cells, but is not expressed in either B or T cells. The expression of this protein is inducible by TNF and IL-1 alpha. This cytokine is a ligand for receptor TNFRSF25 and decoy receptor TNFRSF21/DR6. It can activate NF-kappaB and MAP kinases, and acts as an autocrine factor to induce apoptosis in endothelial cells. This cytokine is also found to inhibit endothelial cell proliferation, and thus may function as an angiogenesis inhibitor. Two transcript variants encoding different isoforms have been found for this gene. [provided by RefSeq, Feb 2011] (NCBI Entrez Gene Database, 9966)

Genes (8):
- CCL23 (C-C motif chemokine ligand 23)
- ADAMTS8 (ADAM metallopeptidase with thrombospondin type 1 motif 8)
- IFNG (interferon gamma)
- CCL2 (C-C motif chemokine ligand 2)
- POU2AF1 (POU class 2 homeobox associating factor 1)
- IL23R (interleukin 23 receptor)
- TNFSF15 (TNF superfamily member 15)
- VEGFA (vascular endothelial growth factor A)
